Relations of Homo sapiens HTR2C in MSigDB transcription factor motif sets, through Pathway Commons

HTR2C has its expression controlled by ATF1; CEBPA; DDIT3; ETS1; ETS2; GCM1; IRF1; MAZ; MYB; MYOD1; NF1; NR3C1; PAX4; POU1F1; POU3F1; PRRX2; REPIN1; STAT1; STAT2; TAL1; TCF3; TCF4; TFDP1; VSX1; ZEB1.
HTR2C has its expression controlled by ZHX2.